GO term: L-aspartate import across plasma membrane
Species: Bos taurus
Database: Gene Ontology annotations
Description: The directed movement of L-aspartate from outside of a cell, across the plasma membrane and into the cytosol.
Identifier: GO:0140009
Parent terms: is a L-aspartate transmembrane transport; is a amino acid import across plasma membrane
Aspect: biological process
Evidence codes: IBA biological aspect of ancestor; IEA electronic annotation; ISS sequence or structural similarity

Genes annotated directly (3):
- SLC1A1 (solute carrier family 1 member 1): involved in, IEA; ISS
- SLC1A3 (solute carrier family 1 member 3): involved in, ISS; IBA; IEA
- SLC1A5 (solute carrier family 1 member 5): involved in, IBA
